X-linked chondrodysplasia punctata 2
Xenopus tropicalis, Alliance of Genome Resources disease annotations

A chondrodysplasia puncata that has material basis in mutation in the gene encoding delta(8)-delta(7) sterol isomerase emopamil-binding protein on chromosome Xp11.

Identifier: DOID:0080352
Synonyms: CDPX2; CDPXD; Conradi-Hunermann-Happle Syndrome; Conradi Hunermann Syndrome; Conradi Hünermann Happle syndrome; Conradi Hünermann Syndrome
Parent terms: is a X-linked dominant disease; is a chondrodysplasia punctata
Child terms with annotated genes: chondrodysplasia with platyspondyly, distinctive brachydactyly, hydrocephaly, and microphthalmia (1)
Evidence codes: IEA electronic annotation

Associated genes (1):
- ebp (EBP, cholestenol delta-isomerase): implicated via orthology, IEA based on EBP (Hsa)

Further genes annotated to more specific terms (1):
hdac6
